GO term: anti-Mullerian hormone receptor activity
Species: Mus musculus
Database: Gene Ontology annotations
Description: Combining with anti-Mullerian hormone to initiate a change in cell activity.
Identifier: GO:1990272
Parent terms: is a protein-hormone receptor activity
Aspect: molecular function
Evidence codes: IDA direct assay; IEA electronic annotation; ISO sequence orthology; ISS sequence or structural similarity

Genes annotated directly (1):
- Amhr2 (anti-Mullerian hormone type 2 receptor): enables, IDA (has input UniProtKB:Q5EC55) PMID:23624077; ISS; IEA; ISO
